Organism: Rattus norvegicus
Source: Gene Ontology annotations
Aspect: biological process
Evidence codes: IEA electronic annotation; ISO sequence orthology

Genes annotated directly (2):
- Mettl16 (methyltransferase 16, RNA N6-adenosine): involved in, IEA; ISO
- Mettl4 (methyltransferase 4, N6-adenosine): involved in, ISO

GO term: snRNA (adenine-N6)-methylation
The posttranscriptional N6-methylation of an adenine residue in an snRNA molecule.
Identifier: GO:0120049
Parent terms: is a snRNA modification
